Organism: Homo sapiens
Source: ChEA3 tissue library, circulatory
Content: genes co-expressed with the factor in samples of this tissue

Co-expressed genes (300):
ZFHX3, HS3ST4, CXXC4, POU3F3, SKOR2, RAD51AP1P1, ZNF75BP, GPD1L, SSXP10, TNNI1, TPMTP2, WDR74, H1-3, RP11-2J18.1, RP11-193I22.2, RP11-578F21.1, NDUFAF4P4, SCGN, RP11-1081M5.3, AC006461.2, SP8, AP004289.2, GPR21, RP11-415D17.1, BNIP3P42,
SNX2P2, GAPDHP42, RP4-597J3.1, AC019070.1, GRXCR2, RP11-65E10.1, DDX18P5, RP11-177N22.2, BNIP3P40, PTCH2, BNIP3P25, MRPS36P4, RP11-162A12.3, RP11-93L14.1, LRRC53, GAPDHP55, SMYD1, RP11-345I18.4, H2BC7, SRMP2, GS1-165B14.2, RP11-310K10.1, BMP7, RP11-211A18.2, RP11-415I12.2,
RP4-809F4.1, FITM2, RP11-767L7.1, POM121L13P, H3C12, KNOP1P2, RP11-312B8.2, HMGN1P12, H2AC8, H4C6, H1-4, HSPB3, H2AC21, H2AC16, RP1-102G20.4, AC004381.8, RP11-532F6.2, PGM5, HOXC12, H3C13, H1-5, ZIC5, H4C9, IGLV3-27, NDUFA3P2,
H1-1, TAS2R12P, SLC4A3, PTPN20, SLC27A6, H4C16, LRRC10, CPNE4, H1-2, CEP192, PGAM2, GHRL, RP11-701H24.9, RP1-102G20.2, CACNB2, RP11-479F13.1, ASB2, PNPLA5, MYL3, TAS2R3, GJA6P, LDB3, AC104651.3, KLHL24, ASPG,
SMIM5, RP4-775D17.1, TSEN15P2, MTUS2, CTB-78O21.1, ANKRD30BL, H2BC3, HSPE1P27, MTCO3P19, CASQ2, TRDN, H3C8, KCNH2, BCAS3, H3C2, C14orf180, KRT18P62, AC104389.31, RP11-115P21.1, GFRA1, TRPM5, UBE2D3P2, RP11-239C9.1, FOXB2, H2AC4,
RP11-210K20.6, H2BC21, RBFOX1, EPHX2, H2AC11, DHRS7C, H3C11, BMS1P2, FBXO15, HFM1, TMEM65, EIF4A1P8, REC114, ABCA6, H2BC17, MTND2P33, ZNF264, H3C6, ERBB4, FABP5P15, MB, RP11-812D23.1, TGFBR3, RBSN, SPTLC3,
H4C11, ADCY5, RP11-1023L17.2, CORIN, SHD, ELOA3P, CHIAP1, ARGFX, PPM1L, MTATP6P19, GPX3, PPP1R1C, RP11-52I18.1, NIP7P3, HCN4, KRT18P60, MLYCD, H2BC5, CTD-2540L5.9, PSMD10P1, ZNF460, PTP4A3, UGT1A7, BMP5, RP11-146D12.6,
RP11-327I22.3, FPGT-TNNI3K, H2BC15, PRELID1P3, RP11-56H7.2, PLCG2, COQ8A, F8, WNK2, FBXO40, RP11-15J10.9, BRIX1P1, TLCD4, H2BC18, H2AC12, CIAO2AP1, TNNI3K, H2BC9, RP11-137L10.5, H2BC14, CAMK2A, ANO5, MYL4, WDR7, H2AC17,
TBX20, RP11-397P13.7, ALDH6A1, RP11-17E4.1, ADAMTS5, DDX18P1, H2AC13, ATP1A2, NMRK2, RP11-74D3.2, RDH16, RP11-316K19.3, CHRM2, PLCXD3, SCGB2B2, NDRG2, H3C7, GLRX5, CTD-3018O17.6, C4A, PABPC1P12, RP11-823P9.3, ATP5F1AP10, EIF4A2, H2AC15,
KRT17P8, AGRP, HLF, ANK2, RP11-792A8.3, CCDC169, GCNT1P3, RP11-236P24.1, COX4I2, CSPG4P11, TNNT2, ACSM1, LRRTM3, RP11-27M5.1, S100G, KRT8P44, CLASP2, KIF1A, ACOX1, SLCO1B7, GJE1, PHLPP1, RP11-793H13.12, RP11-301A5.2, ZNF471,
CCDC144BP, H3C3, H4C5, ASNSP6, HMGN2P38, RBM24, TPRXL, SOX5, PCCA, FAM228B, HIPK3, CTD-2375G15.1, PPEF2, NDUFB4P6, ATP9B, H2BC8, ARHGAP10, EPHA3, TMEM182, GMCL1P2, SZT2, TCAP, PPP1R1A, H2AC6, MTCO3P2,
OR10J4, CTB-20D2.1, FITM1, PAIP2B, DUXB, HRC, AC003989.3, RP11-351O1.3, IQCF3, KIF25, RP11-632K21.7, GPR52, POTEC, PPARGC1B, NBEA, USP17L7, RPS4XP5, H3C15, H3C14, RPS20P31, CCDC141, PIK3R1, RSU1P2, ITPRID1, GABRA4

Transcription factor: FEZF2 (FEZ family zinc finger 2)
